Organism: Homo sapiens
Source: Orphanet rare diseases and associated genes

Associated genes (1):
- ANAPC1 (anaphase promoting complex subunit 1): disease-causing germline mutation(s), PMID:31303264

Disease: Rothmund-Thomson syndrome type 1
Rothmund-Thomson syndrome type 1 is a subform of Rothmund-Thomson syndrome (RTS) presenting with a characteristic facial rash (poikiloderma) and frequently associated with short stature, sparse scalp hair, sparse or absent eyelashes and/or eyebrows, and rapidly progressive bilateral juvenile cataracts. In contrast to RTS2, patients with RTS1 do not appear to have an increased risk of developing cancer.
Identifier: ORPHA:221008
Parent terms: is a Rothmund-Thomson syndrome
